Organism: Escherichia coli K-12
Source: Gene Ontology annotations
Aspect: biological process
Evidence codes: EXP inferred from experiment; IBA biological aspect of ancestor; IDA direct assay; IEA electronic annotation; IEP expression pattern; IGI genetic interaction; IMP mutant phenotype

Genes annotated directly (25):
- cyoA (cytochrome bo3 subunit 2): acts upstream of or within, IEP PMID:2172211; IMP PMID:2981797; IMP PMID:9378722
- cyoB (cytochrome bo3 subunit 1): acts upstream of or within, IEP PMID:2172211; IMP PMID:2981797; IMP PMID:9378722 | involved in, IEA; IBA
- cyoC (cytochrome bo3 subunit 3): acts upstream of or within, IEP PMID:2172211; IMP PMID:2981797; IMP PMID:9378722
- cyoD (cytochrome bo3 subunit 4): acts upstream of or within, IEP PMID:2172211; IMP PMID:2981797; IMP PMID:9378722
- dld (quinone-dependent D-lactate dehydrogenase): acts upstream of or within, IDA PMID:13628604; IDA PMID:195602; IDA PMID:3013300
- erpA (iron-sulfur cluster insertion protein ErpA): acts upstream of or within, IMP PMID:17698959
- glpD: involved in, EXP PMID:4945192
- hycF (hydrogenase 3): involved in, IBA
- hyfH (hydrogenase 4 component H): involved in, IBA
- lldD (L-lactate dehydrogenase): involved in, IEP PMID:8407843; IBA
- ndh (NADH:quinone oxidoreductase II): acts upstream of or within, IMP PMID:9063459
- nuoB (NADH:quinone oxidoreductase subunit B): involved in, IMP PMID:9495756; IBA
- nuoF (NADH:quinone oxidoreductase subunit F): involved in, IMP PMID:9495756
- nuoG (NADH:quinone oxidoreductase subunit G): involved in, IMP PMID:9495756
- nuoH (NADH:quinone oxidoreductase subunit H): involved in, IMP PMID:9495756; IBA
- nuoI (NADH:quinone oxidoreductase subunit I): involved in, IMP PMID:9495756; IBA
- nuoM (NADH:quinone oxidoreductase subunit M): involved in, IMP PMID:9495756; IBA
- nuoN (NADH:quinone oxidoreductase subunit N): involved in, IMP PMID:9495756
- sdhA (succinate:quinone oxidoreductase, FAD binding protein): acts upstream of or within, IGI with sdhB PMID:15543598; IEP PMID:7783618
- sdhB (succinate:quinone oxidoreductase,): acts upstream of or within, IEP PMID:7783618 | involved in, IBA
- sdhC (succinate:quinone oxidoreductase, membrane protein SdhC): acts upstream of or within, IEP PMID:7783618
- sdhD (succinate:quinone oxidoreductase, membrane protein SdhD): acts upstream of or within, IEP PMID:7783618 | involved in, IBA
- torA (trimethylamine N-oxide reductase 1): acts upstream of or within, IEP PMID:17850256 | involved in, IDA PMID:17850256
- torC (cytochrome c menaquinol dehydrogenase TorC): acts upstream of or within, IEP PMID:17850256 | involved in, IDA PMID:17850256
- ubiE (bifunctional 2-octaprenyl-6-methoxy-1,4-benzoquinol methylase and demethylmenaquinone methyltransferase): involved in, IEA

Complexes and other annotated entities (1):
- Trimethylamine-N-oxide reductase TorAC complex: involved in, IDA PMID:17850256

Further genes annotated to more specific terms (50):
- aceF (pyruvate dehydrogenase E2 subunit)
- aceK (isocitrate dehydrogenase kinase/phosphatase)
- acnA (aconitate hydratase 1)
- acnB (AcnB)
- AllF
- appB (cytochrome bd-II subunit 2)
- appC (cytochrome bd-II subunit 1)
- aspA (aspartate ammonia-lyase)
- cydA (cytochrome bd-I subunit 1)
- cydB (cytochrome bd-I subunit 2)
- cydX (cytochrome bd-I accessory subunit CydX)
- eno (enolase)
- fbaA (fructose-bisphosphate aldolase class II)
- frdB (fumarate reductase)
- fumA (fumarase A)
- fumB (fumarase B)
- fumC (fumarase C)
- gapA (glyceraldehyde-3-phosphate dehydrogenase A)
- glk (glucokinase)
- gltA (citrate synthase)
- gpmA (2,3-bisphosphoglycerate-dependent phosphoglycerate mutase)
- gpmM (2,3-bisphosphoglycerate-independent phosphoglycerate mutase)
- hycC (hydrogenase 3 membrane subunit HycC)
- hyfB (hydrogenase 4 component B)
- hyfD (hydrogenase 4 component D)
- icd (isocitrate dehydrogenase)
- lpd (lipoamide dehydrogenase)
- mdh (malate dehydrogenase)
- mqo (malate:quinone oxidoreductase)
- nuoK (NADH:quinone oxidoreductase subunit K)
- nuoL (NADH:quinone oxidoreductase subunit L)
- pfkA (6-phosphofructokinase 1)
- pfkB (6-phosphofructokinase 2)
- pgi (glucose-6-phosphate isomerase)
- pgk (phosphoglycerate kinase)
- ppc (phosphoenolpyruvate carboxylase)
- prpC (2-methylcitrate synthase)
- prpD (2-methylcitrate dehydratase)
- pykA (pyruvate kinase 2)
- pykF (pyruvate kinase 1)
- sad (succinate semialdehyde dehydrogenase (NAD(P)(+)) Sad)
- sucA (subunit of E1(0) component of 2-oxoglutarate dehydrogenase)
- sucB (2-oxoglutarate dehydrogenase E2 subunit)
- sucC (succinyl-CoA synthetase subunit beta)
- sucD (succinyl-CoA synthetase subunit alpha)
- tpiA (triose-phosphate isomerase)
- ttdA (L(+)-tartrate dehydratase subunit alpha)
- yahF (putative acyl-CoA synthetase YahF)
- ybhJ (putative hydratase YbhJ)
- ytjC (putative phosphatase)

GO term: aerobic respiration
The enzymatic release of energy from inorganic and organic compounds (especially carbohydrates and fats) which requires oxygen as the terminal electron acceptor.
Identifier: GO:0009060
Parent terms: is a cellular respiration
Child terms with annotated genes: pyruvate decarboxylation to acetyl-CoA (1); glycolytic process (15); tricarboxylic acid cycle (29); oxidative phosphorylation (22); aerobic electron transport chain (14)
